Set: MP_ABNORMAL_COCHLEAR_HAIR_CELL_DEVELOPMENT
Species: Mus musculus
Database: MSigDB 2026.2.Mm, Mammalian Phenotype Ontology
Description: atypical initial production, differentiation, migration or maturation of the sensory epithelial cells of the cochlea
Exact source: MP:0004589

Members (9):
- Pou4f3 (POU domain, class 4, transcription factor 3)
- Srrm4 (serine/arginine repetitive matrix 4)
- Gfi1 (growth factor independent 1 transcription repressor)
- Fgfr1 (fibroblast growth factor receptor 1)
- Triobp (TRIO and F-actin binding protein)
- Myo6 (myosin VI)
- Fgf20 (fibroblast growth factor 20)
- Igf1r (insulin-like growth factor I receptor)
- Nr2f1 (nuclear receptor subfamily 2, group F, member 1)
